Candidatus Magnetococcus massalia: curated Gene Ontology annotations
Source: UniProt-GOA
Evidence codes: ISS sequence or structural similarity

plasma membrane (cellular component, GO:0005886)
- mamP (Multi-heme protein MamP): located in, ISS
